Organism: Homo sapiens
Source: miEAA, miRPathDB GO Biological process mature

microRNAs (2):
- hsa-miR-23a-3p
- hsa-miR-29a-3p

microRNA set: muscle atrophy
